Organism: Homo sapiens
Source: Harmonizome dataset GWASdb SNP-Disease Associations
Set type: disease
Association: gene-disease associations by manual GWAS curation
Measurement: genetic association by data aggregation from genome-wide association and other genetic association studies

Genes (269):
CETP, GCKR, LPA, APOC1, SLCO1B1, BUD13, CLMN, GPN1, LPL, IFT172, CELSR2, ZNF512, APOE, ZPR1, SPATA31H1, ASB18, LOC339975, APOA5, GTF3C2, DNAJC5B, ABCA1, PRDM16, TTC7A, SOX5, CRPPA,
FADS2, TOMM40, FADS1, ADGRB3, APOC1P1, SLC28A3, NECTIN2, COBLL1, CNTNAP5, FNDC4, PRIM2, GLIS1, SLC4A1AP, ARL15, ABCB5, IQCK, LIPC, HOTTIP, MYRF, ANTXR1, ATXN1, EIF2B4, BABAM2, PPM1G, MLXIPL,
GRM3, SNX17, ZNF513, NRBP1, DCPS, KIF16B, FBXL7, SLCO3A1, GRIA4, GPRC5B, IGF1, COL13A1, KIAA0319, TMEM258, PHLDB2, MCF2L2, ZBBX, KAT2B, SH3BP4, ELOVL5, SLC26A9, MICA, GUCY2D, SETD5, FEN1,
LRRC49, LDLR, ASTN2, SLC9A9, KCNQ5, RIMS1, FHIT, ST3GAL3, MTMR2, ATP8B1, NRDE2, KHDC1L, KDM4B, NYAP2, SLC38A4, CLNK, UTP20, ST8SIA1, CDH4, TEAD3, MATN2, AMPD3, DGKI, KCNQ1, GAB1,
SOSTDC1, HS6ST3, TPTE2P6, CACNA1I, ADGRG5, KPNA5, ITPR2, THAP10, PIGN, TBL2, KCNMA1, NRXN2, MSH5, PACRG, TBXAS1, PRICKLE2, APOB, TULP1, ABCC9, NPAS3, FOXP1, BAZ1B, STAU2, SP140, COL5A3,
ZNF217, CCT5, LDAF1, USP6NL, GALNT2, L3MBTL4, CDKAL1, GRAP2, MACROD2, DDX55, TM4SF4, ST8SIA4, TMC1, GRIN2A, FOXN3, DCUN1D2, SLC22A23, KLHDC7A, GADL1, DYNLT5, LARP6, PCSK5, DOCK1, MIOS, KDM1B,
MTHFS, SMYD3, SGCD, ALDH9A1, AKAP13, HSPB7, BAG3, CHN2, TRHR, ZBTB17, RYR1, COL17A1, HCG22, ESRRG, RUNX1, ADD2, LMNTD2, SLC8A1, DHX16, RAF1, FGF1, DYNC2H1, RPS6KA1, WWOX, CNKSR3,
LDLRAD3, EXT1, PAIP2B, ZNF204P, REDIC1, RBMS3, FBXL18, DYSF, PHF11, PLCL1, SCN11A, MARCHF1, AKAP6, TSPAN9, KRT82, TDP2, DNAJC7, SHISA9, ARMC2, SLC12A3, NCAM2, RBFOX1, APOL3, MRC2, NUDCD1,
DLGAP1, APCDD1L, CTNNA3, NRP1, KCNB2, SLC24A4, CALCR, OFCC1, KRT84, VWC2L, ZNF618, SCARA3, SLIT2, CSMD2, TASP1, DPYD, NXPH1, EPB41L4A, DNAH9, OPCML, OTOGL, ULK4, SLC35F3, MCTP2, SEZ6L,
LOC145845, BMERB1, THRB, RHPN2, NELL1, NAALAD2, ROBO2, PPP6R1, XDH, F13A1, ATP10B, FRMD4A, DEXI, PPARD, ERBB4, PLCG2, CDHR5, MPZL1, LINC02873, SPATA17, N4BP1, OXR1, LOC100506274, TANC1, LHFPL3,
RASSF8, CDH18, CCDC81, EXT2, GLRX3, PSORS1C3, FSTL4, SAMD12, PBX1, DCDC2, GDPD5, COL25A1, APP, THSD4, KCNIP4, LIN7A, PCDH9, LOC100507462, SIPA1L1

Gene set: myopathy
A muscular disease in which the muscle fibers do not function resulting in muscular weakness. (Experimental Factor Ontology, EFO_0004145)
Link: http://jjwanglab.org/gwasdb/gwasdb2/gwasdb2/go_trait/DOID:423
